OCCIPITAL LOBE
Homo sapiens, Enrichr library TISSUES Experimental 2025

Set type: genes or proteins expressed in a tissue or cell type
Resource: https://tissues.jensenlab.org/Search

Genes (1986):
A2M, AARS1, AASDH, ABAT, ABCF1, ABHD10, ABHD12, ABHD14A-ACY1, ABHD17A, ABHD2, ABHD6, ABHD8, ABI2, ACAD9, ACAP3, ACBD3, ACBD5, ACO2, ACOT13, ACTN4, ACTR10, ACTR1B, ACTR2, ADAM23, ADAR,
ADCYAP1R1, ADD1, ADD3, ADGRB1, ADGRE5, ADGRL2, ADH6, ADRB1, ADSS2, AFDN, AFG3L2, AGAP3, AGAP4, AGFG1, AGO1, AGPAT1, AGXT, AHCTF1, AHCYL1, AHNAK, AIF1L, AK5, AKAP11, AKAP6, AKR1B1,
AKT1, ALDH2, ALDH5A1, ALDH7A1, ALDOC, ALYREF, AMER2, AMFR, AMIGO1, AMN1, AMOT, ANAPC1, ANAPC2, ANK2, ANK3, ANKH, ANKIB1, ANKRD13B, ANKRD36, ANKRD36C, ANKRD39, ANKRD40, ANKS1B, ANP32B, AP1G1,
AP1M1, AP1S2, AP2A1, AP2M1, AP3B2, APBA2, APLP1, APMAP, APOD, APOE, APP, APPL1, ARAP2, AREL1, ARF3, ARF6, ARGLU1, ARHGAP21, ARHGAP23, ARHGDIA, ARHGEF11, ARHGEF3, ARIH2, ARL6IP1, ARL6IP4,
ARL6IP5, ARL8A, ARL8B, ARMC9, ARNT2, ARPC2, ARPP19, ARRB1, ARRB2, ARRDC3, ARRDC4, ARV1, ASF1A, ASH1L, ASNS, ATAD1, ATCAY, ATF4, ATF7IP, ATG101, ATG2B, ATG4B, ATN1, ATP1A2, ATP1A4,
ATP1B1, ATP1B2, ATP1B3, ATP2A2, ATP2B3, ATP2C1, ATP5F1A, ATP5F1B, ATP5F1C, ATP5F1D, ATP5F1E, ATP5MC1, ATP5MC3, ATP5MF, ATP5MJ, ATP5MK, ATP5PB, ATP5PD, ATP5PF, ATP5PO, ATP6AP1, ATP6AP2, ATP6V0C, ATP6V0D1, ATP6V0E2,
ATP6V1A, ATP6V1B2, ATP6V1D, ATP6V1E1, ATP6V1F, ATP6V1G2, ATP9A, ATXN10, ATXN7L3, B2M, B3GALT2, B3GALT6, B3GAT2, B3GNT6, B4GALNT1, B4GALNT2, B4GALT2, B4GALT6, B4GAT1, BAALC, BAG4, BAIAP3, BASP1, BAZ2B, BBOF1,
BCKDHA, BCL7B, BDP1, BEND6, BEX2, BEX3, BEX4, BLCAP, BLTP2, BMERB1, BMPR2, BMS1, BNIP3L, BOD1L1, BPGM, BPHL, BPNT2, BRAF, BRSK1, BRSK2, BRWD1, BSCL2, BTBD1, BTBD3, BTN3A3,
BZW1, C1QB, C2CD2L, CA2, CACNB1, CACNB4, CACNG7, CADM2, CADM3, CADPS, CALM1, CALM2, CALM3, CAMK1G, CAMK2D, CAMK2G, CAMK2N1, CAMK2N2, CAMK4, CAMKK1, CAMSAP3, CAMTA2, CANX, CAP1, CAPN1,
CAPNS1, CARNMT1, CARTPT, CBLL1, CBLN4, CBX6, CBX7, CCAR2, CCDC12, CCDC124, CCDC184, CCDC30, CCDC34, CCDC47, CCDC88A, CCN3, CCN4, CCNE1, CCSAP, CCSER1, CCSER2, CCT3, CCT4, CD63, CD68,
CD81, CD9, CD99, CDC25B, CDC26, CDC37, CDC42BPB, CDC42SE1, CDC5L, CDC73, CDCA3, CDH20, CDIPT, CDK13, CDK16, CDK2AP1, CDK4, CDK5R1, CDK5R2, CDK9, CDKL5, CDR2L, CELF5, CEP126, CEP170B,
CEP350, CERK, CERS2, CFAP97, CFC1, CFH, CFL2, CHAMP1, CHCHD2, CHL1, CHN1, CHRM3, CHTOP, CIBAR1, CIPC, CIRBP, CIZ1, CKB, CLASP2, CLCC1, CLCN4, CLCN6, CLDN11, CLDND1, CLIP3,
CLIP4, CLPTM1, CLPX, CLSTN1, CLTA, CLTB, CLTC, CLU, CMKLR1, CMTM1, CMTM3, CMTM4, CMTM5, CNBP, CNDP1, CNDP2, CNIH2, CNKSR2, CNNM1, CNNM2, CNOT11, CNTFR, CNTN1, CNTN2, CNTNAP1,
COA3, CORO1C, COX4I1, COX5A, COX5B, COX6A1, COX6B1, COX7A2, COX7A2L, COX7B, COX8A, COXFA4, CPE, CPEB2, CPEB3, CPEB4, CPLX2, CPNE1, CPNE3, CPNE5, CPNE6, CPNE7, CPSF6, CPT1C, CREBBP,
CREG2, CRELD1, CRIPT, CRKL, CRTC1, CRYAB, CRYM, CS, CSNK2B, CSRNP2, CSRP1, CST3, CSTB, CSTF2T, CTCF, CTNND2, CTSB, CUTA, CXCL12, CXCL14, CXXC1, CXXC5, CYB5R3, CYBRD1, CYCS,
CYFIP2, CYLD, CYP46A1, CYP4Z1, CYSLTR1, DAB2IP, DACT3, DAGLA, DBI, DBN1, DBNDD2, DBNL, DCAF11, DCAF16, DCAF5, DCAF8, DCLK1, DCTD, DCTN2, DCTN3, DCTN4, DCTN6, DCUN1D4, DDAH1, DDHD2,
DDI2, DDN, DDOST, DDR1, DDX1, DDX17, DDX23, DDX24, DDX25, DDX39B, DDX5, DDX55, DDX6, DEDD2, DEF8, DEFB125, DENND5A, DENND5B, DGKB, DGKI, DHCR7, DHPS, DIMT1, DIP2B, DIRAS1,
DIRAS2, DKK3, DLGAP1, DLST, DMAC1, DMAC2, DMAP1, DMXL2, DNAJA1, DNAJA2, DNAJA4, DNAJB5, DNAJC16, DNAJC21, DNAJC5, DNAJC6, DNAJC7, DNAJC9, DNASE1L1, DNASE1L2, DNM1, DNM3, DNPH1, DOK7, DPF1,
DPF2, DPYSL2, DROSHA, DSTN, DTNA, DTWD2, DTX3, DUSP11, DUSP9, DVL3, DYNC1H1, DYNC1I2, DYNC1LI2, DYNLL1, DYNLL2, DYNLRB1, DYNLT2B, DYNLT3, EBNA1BP2, ECHS1, EDC4, EDF1, EEA1, EEF1A1, EEF1A2,
EEF1B2, EEF2, EFHD1, EFR3B, EGLN3, EHD3, EHMT2, EIF1, EIF1B, EIF2A, EIF2AK2, EIF2S3, EIF3C, EIF3CL, EIF3E, EIF3F, EIF3K, EIF3L, EIF4A2, EIF4B, EIF4E3, EIF4EBP2, EIF4ENIF1, EIF4G2, EIF4H,
EIF5, ELAPOR2, ELAVL1, ELFN2, ELL2, ELMO2, ELMOD1, ELOA, ELOVL1, EMC1, EMC10, EMC4, EMC6, EMC7, EML6, ENC1, ENHO, ENO1, ENO2, ENPP2, ENPP5, ENSA, ENTPD6, EP300, EP400,
EPB41L4B, EPC2, EPHA5, EPHB6, EPN1, EPN2, EPS15, ERAL1, ERG28, ERH, ERP29, ETNPPL, EVI2A, EVI5L, EXOC5, EXOSC10, EXOSC6, FABP3, FAHD2A, FAM107A, FAM133A, FAM13C, FAM169A, FAM171A1, FAM171A2,
FAM171B, FAM199X, FAM217B, FAM219B, FAM3C, FAM81A, FAR1, FARSA, FAU, FAXDC2, FBXL16, FBXL2, FBXO11, FBXO2, FBXO31, FBXO7, FBXO9, FBXW5, FDFT1, FGF17, FGFR1OP2, FGL2, FIS1, FKBP1A, FKBP1C,
FKBP3, FLCN, FLOT1, FLVCR2, FMN2, FN3K, FNDC4, FNDC5, FOXC1, FOXC2, FOXRED2, FRMD8, FRRS1L, FRS3, FSD1, FTH1, FTL, FUS, FXR1, FYRD1, FYTTD1, FZD9, FZR1, GABARAP, GABARAPL2,
GABBR1, GABBR2, GABRA4, GABRA6, GABRB2, GABRB3, GAN, GANAB, GAP43, GAPDH, GAPVD1, GARIN1B, GARNL3, GARS1, GAS7, GASK1B, GATA4, GATAD1, GATM, GBA1, GBA2, GBX2, GDA, GDAP1, GDI1,
GDI2, GFAP, GGA3, GGCT, GGCX, GGNBP2, GGT7, GHITM, GID8, GIT2, GJA1, GKN1, GLIPR1, GLO1, GLT8D2, GLTP, GLUL, GLYR1, GM2A, GMFB, GNAI3, GNAQ, GNAZ, GNB1, GNB2,
GNE, GNG3, GOLGA2, GOLGA7, GOLIM4, GOLT1A, GOPC, GPATCH4, GPM6A, GPM6B, GPR137, GPR155, GPR158, GPR22, GPR3, GPR75, GPRASP1, GPRASP2, GPRC5B, GPS2, GPT2, GPX4, GRAMD1B, GREM1, GRIA2,
GRIA4, GRID2, GRIN2A, GRINA, GRK2, GRM3, GRTP1, GSK3B, GSN, GSPT1, GSR, GSTA4, GSTO1, GTF2A1, GTF2I, GTF3A, GTF3C4, GTPBP1, GUF1, H1-1, H1-4, H2AZ1, H3-3B, H3-5, H3C7,
HABP4, HACD3, HACE1, HADHB, HARS1, HAS3, HBA2, HCFC1, HCN1, HCN2, HDAC11, HDAC5, HDGF, HDHD2, HEATR5B, HEATR9, HEBP2, HECW1, HELZ, HEPACAM, HERC3, HERPUD2, HEXIM1, HHIP, HID1,
HIGD1A, HIGD2A, HINT1, HINT3, HIPK3, HLA-B, HLA-C, HM13, HMGB1, HMGN2, HNRNPA1, HNRNPA2B1, HNRNPH2, HNRNPK, HOMER3, HOOK3, HOXA5, HOXA7, HOXB8, HOXD1, HOXD11, HPCA, HPCAL1, HPRT1, HRH3,
HSP90AA1, HSP90AB1, HSP90B1, HSPA1A, HSPA1B, HSPA2, HSPA4, HSPA5, HSPA8, HSPD1, HSPH1, HTRA1, HTRA2, HYCC2, IARS1, ICA1L, ICAM3, ICAM5, ID2, IDH3G, IDI1, IFI27L2, IFI6, IFIT3, IFITM2,
IFT22, IFT38, IGSF11, IKBIP, IKZF5, ILF2, INA, ING4, INHBB, INPP4A, INPP5F, INPP5K, IQSEC3, IREB2, IRF2BP2, ISCU, ITCH, ITGB8, ITM2B, ITPK1, ITSN1, JADE2, JAM2, JAM3, JKAMP,
JMJD8, JMY, JPH4, JTB, JUN, JUND, KANSL1, KAT7, KATNAL1, KATNB1, KBTBD6, KBTBD7, KCNA1, KCNA2, KCNA3, KCNA5, KCNC2, KCNC3, KCNJ10, KCNJ3, KCNJ9, KCNMA1, KCNMB4, KCNN2, KCNT1,
KCTD17, KCTD2, KDELR1, KDM1A, KDM5A, KIAA0513, KIAA1191, KIAA1549L, KIF1A, KIF21B, KIF23, KIF3A, KIF5A, KIF5B, KIF5C, KIFAP3, KLC1, KLC3, KLF13, KLF3, KLHDC2, KLHL11, KLHL24, KMT2A, KMT2C,
KMT2D, KMT2E, KMT5C, KPNA5, KRABD3, KRTAP2-2, KRTCAP2, KXD1, LAMP5, LAMTOR1, LANCL1, LANCL2, LAPTM4A, LARP4B, LARP6, LASP1, LDHA, LDOC1, LGALS1, LGALSL, LGI3, LGMN, LIFR, LIG4, LILRB5,
LIMD2, LIMK1, LIN28A, LIN7B, LIN7C, LIN9, LINGO1, LLGL1, LMAN2, LMBRD2, LMF1, LMTK2, LNPK, LOC107987479, LOC112694756, LONP1, LONRF1, LPIN1, LRATD1, LRP3, LRRC4, LRRC47, LRRC4B, LRRTM3, LRRTM4,
LTBP3, LUC7L, LUC7L3, LY6E, LY6H, LYSET, LYSMD4, M6PR, MAF, MAF1, MAGED1, MAGED4B, MAN2A2, MANSC1, MAP1B, MAP1LC3A, MAP1LC3B2, MAP3K10, MAP3K13, MAP3K7, MAP4K5, MAP6, MAP7D1, MAP7D2, MAPK14,
MAPK4, MAPKAPK5, MAPT, MARCHF2, MARCKS, MARK1, MAST3, MAT2B, MAZ, MCEMP1, MCOLN1, MDH2, MDM2, MED13L, MED28, MEF2A, MEF2C, MEF2D, MEGF8, MEIS3, METTL9, MFSD6, MGAT5B, MGLL, MGST3,
MICAL3, MICOS10, MINDY3, MLF2, MLIP, MLLT1, MLLT11, MLLT6, MLXIPL, MMD, MN1, MOAP1, MOBP, MORF4L1, MORF4L2, MPRIP, MRFAP1, MRPL10, MRPL13, MRPL17, MRPL21, MRPL32, MRPL34, MRPL36, MRPL41,
MRPL46, MRPL51, MRPS14, MRPS21, MRPS24, MRPS30, MRPS6, MSANTD4, MSL1, MT1A, MT1E, MT2A, MT3, MTA2, MTA3, MTCH1, MTCL3, MTFR1L, MTMR10, MTRR, MTURN, MTX1, MXI1, MXRA7, MYBBP1A,
MYH10, MYL12A, MYL12B, MYL6, MYL6B, MYO18B, MYO5A, MYO6, MYOZ1, MYPOP, MZT2A, MZT2B, NAA38, NABP2, NACA, NAIP, NAP1L1, NAP1L2, NAP1L3, NAP1L5, NAPB, NARS1, NAV1, NAXE, NBPF3,
NCAM2, NCBP1, NCEH1, NCKAP1, NCOA4, NCOA6, NCS1, NDFIP1, NDFIP2, NDRG1, NDRG2, NDRG3, NDRG4, NDUFA1, NDUFA12, NDUFA3, NDUFAB1, NDUFB11, NDUFB4, NDUFB5, NDUFB8, NDUFB9, NDUFC1, NDUFC2, NDUFS2,
NDUFS5, NDUFV1, NECAB2, NECAP2, NEDD8, NEFM, NEK4, NELFCD, NELFE, NELL2, NEMF, NENF, NEO1, NETO1, NEUROD6, NF1, NF2, NFAT5, NFE2L1, NFIX, NGEF, NGRN, NHERF2, NICN1, NIPA1,
NISCH, NKAPD1, NKIRAS1, NKX6-1, NKX6-2, NLGN2, NLGN3, NLK, NME1, NME2, NME7, NMNAT2, NMRAL1, NMT1, NNT, NOMO1, NONO, NOP53, NOVA2, NOXO1, NPC1, NPIPA2, NPM1, NPM2, NPPC,
NPTN, NPTX1, NR1D1, NR1H2, NR2F6, NR4A1, NRBP1, NRCAM, NRGN, NRIP1, NRN1, NSD3, NSF, NSFL1C, NSG1, NSG2, NSMCE3, NTRK2, NUAK1, NUCKS1, NUDC, NUDCD3, NUDT11, NUDT18, NUDT21,
NUFIP2, NUMA1, NUP210L, NUP88, NUTF2, NXPE3, NXPH1, NYAP1, OAT, OAZ1, OCIAD1, OGDH, OGDHL, OGFOD1, OGFRL1, OLA1, OLFM1, OLFM3, OLIG1, OMG, OPALIN, OPN3, OR1K1, OR56B4, OSBPL1A,
OSBPL2, OTUD5, OVOL3, P2RX7, P4HTM, PABPC1, PABPC1L2A, PABPN1, PACSIN1, PADI2, PAF1, PAFAH1B1, PAFAH1B2, PAGE3, PAGR1, PAIP1, PAIP2, PANK3, PANX2, PAPSS1, PAQR6, PAQR8, PARK7, PARP6, PAXX,
PCBD1, PCBP1, PCDH1, PCDH9, PCDHB10, PCDHB11, PCDHB13, PCDHB14, PCDHB15, PCDHB3, PCDHB6, PCDHB7, PCDHGC4, PCMT1, PCNP, PCNX1, PCP4, PCSK1N, PCYOX1, PDCD7, PDE1B, PDE4A, PDK2, PDPR, PDS5B,
PEA15, PEBP1, PEG3, PELI3, PEX10, PEX19, PEX5L, PFDN5, PFKFB2, PFKM, PFKP, PFN2, PGAM4, PGK1, PGRMC1, PHACTR3, PHB2, PHC3, PHF10, PHF12, PHF21A, PHF23, PHF3, PHIP, PHLDA1,
PHLDA2, PHYHIP, PI4KA, PIAS2, PIAS4, PIDD1, PIEZO2, PIGX, PIK3C3, PIK3R2, PINK1, PIP4P2, PITPNB, PITPNM3, PJA2, PJVK, PKD1, PKM, PKN1, PLBD2, PLCG1, PLEKHB1, PLEKHH1, PLIN1, PLLP,
PLP1, PLPP3, PLRG1, PLXNA1, PLXNA2, PLXNB1, PLXNB3, PMP2, PNMA1, PNMA2, PNMA8A, PNMA8B, PNRC2, PODXL2, POFUT4, POGZ, POLR1G, POLR2C, POLR2E, POLR2I, POLR3A, POLR3H, POMGNT1, POMP, POMZP3,
POP7, POU3F4, PP2D1, PPA1, PPDPF, PPFIA3, PPIA, PPIP5K1, PPP1CA, PPP1R10, PPP1R12C, PPP1R14B, PPP1R15A, PPP1R15B, PPP1R2, PPP1R36, PPP2CA, PPP2CB, PPP2R1A, PPP2R2C, PPP3CB, PPP3R2, PPP5C, PPT1, PQBP1,
PRAM1, PRDM8, PRDX1, PRDX2, PREPL, PRG2, PRICKLE4, PRKAA2, PRKAB1, PRKACB, PRKACG, PRKAR1A, PRKCB, PRKCE, PRKCG, PRKCZ, PRKDC, PRMT2, PRR30, PRRT2, PSD2, PSMA6, PSMA7, PSMB3, PSMB4,
PSMB7, PSME3, PSME4, PSMG3, PSPC1, PTCD3, PTEN, PTGDS, PTGIR, PTK2B, PTMA, PTMS, PTN, PTP4A2, PTPN23, PTPN4, PTPN5, PTPRS, PTPRZ1, PUM1, PURB, PXK, PYGB, QDPR, QKI,
QSER1, QTMAN, RAB11FIP2, RAB18, RAB1A, RAB21, RAB26, RAB39B, RAB3A, RAB3IP, RAB40B, RAB43, RAB5B, RAB6A, RAB6B, RABEP1, RABL2A, RACK1, RAD50, RAD54L2, RALGAPA1, RALY, RAN, RANBP2, RANBP3,
RANBP3L, RAPGEFL1, RASD1, RASGRF1, RASGRF2, RASSF2, RBBP4, RBBP6, RBFOX2, RBM28, RBM4B, RBMX, RBSN, RCOR3, REC114, REEP5, RELA, RELCH, REPS2, RFFL, RFPL1, RFPL2, RFPL3, RFTN2, RGCC,
RGPD8, RGS4, RGS5, RHOA, RHOB, RHOBTB2, RHOG, RHOT2, RHOU, RIC8A, RIMS3, RIPK2, RITA1, RLIM, RNASE1, RNASE3, RNF11, RNF112, RNF13, RNF14, RNF157, RNF187, RNF19B, RNF20, RNF220,
RNF38, RNFT2, RNPS1, ROCK2, ROMO1, RORB, RPH3A, RPL10A, RPL11, RPL12, RPL13A, RPL18A, RPL19, RPL22, RPL23, RPL23A, RPL26, RPL27, RPL27A, RPL28, RPL29, RPL30, RPL31, RPL32, RPL34,
RPL35, RPL35A, RPL36, RPL36A, RPL36AL, RPL37, RPL37A, RPL38, RPL4, RPL5, RPL6, RPL7, RPL8, RPL9, RPLP0, RPLP1, RPLP2, RPP21, RPS11, RPS12, RPS13, RPS14, RPS15, RPS15A, RPS16,
RPS18, RPS19, RPS2, RPS21, RPS23, RPS24, RPS25, RPS26, RPS27, RPS27A, RPS28, RPS29, RPS3, RPS3A, RPS4X, RPS5, RPS6, RPS7, RPS8, RPS9, RPSA, RRAGA, RRN3, RSF1, RSL1D1,
RSPH10B, RTCA, RTF2, RTL8C, RTN1, RTN3, RTN4, RUFY1, RUNDC1, RUNDC3A, RYR2, S100A13, S100A6, S100A9, S100B, S1PR1, SALL1, SAMD1, SAMD4B, SAMD8, SARAF, SARS1, SASH1, SAT2, SATB1,
SCAND3, SCARB2, SCCPDH, SCD, SCD5, SCG2, SCG5, SCN2B, SCN3B, SCN8A, SCOC, SCRG1, SCRN1, SCYL1, SDC3, SDCBP, SDE2, SDHA, SDHAF2, SEC11C, SEC23B, SEC62, SELENOT, SELENOW, SEMA6B,
SEMA7A, SEPTIN2, SEPTIN3, SEPTIN4, SEPTIN7, SERINC1, SERINC3, SERPINE2, SERPINI1, SESN3, SESTD1, SET, SETD1A, SETX, SEZ6L, SF3A2, SFTPA2, SFXN1, SGCB, SGK1, SGTA, SGTB, SH2B1, SH2B3, SH3BGRL,
SH3BGRL2, SH3GL2, SHANK1, SHTN1, SIDT2, SIK2, SIN3B, SIRT2, SKI, SKP1, SLAIN2, SLC12A2, SLC12A5, SLC17A7, SLC1A3, SLC20A2, SLC23A1, SLC25A18, SLC25A27, SLC25A3, SLC25A42, SLC25A46, SLC25A5, SLC25A6, SLC27A4,
SLC29A1, SLC30A3, SLC35A4, SLC35B2, SLC35E1, SLC35E2B, SLC35E3, SLC36A1, SLC3A1, SLC41A3, SLC44A2, SLC4A10, SLC4A3, SLC4A8, SLC5A11, SLC60A1, SLC6A1, SLC6A17, SLC6A8, SLC71A1, SLPI, SMARCA1, SMARCA4, SMARCB1, SMARCC1,
SMARCD3, SMC1A, SMG7, SNAP25, SNAP91, SNAPC3, SNCA, SNCG, SNIP1, SNN, SNU13, SNURF, SNX10, SNX12, SNX15, SNX19, SNX3, SNX32, SOCS2, SOCS5, SOD1, SORL1, SORT1, SOWAHA, SOX2,
SOX3, SOX4, SPAG11B, SPARC, SPARCL1, SPAST, SPATA2, SPATA9, SPCS1, SPDYE1, SPDYE3, SPECC1, SPECC1L, SPIRE1, SPOCK1, SPRYD7, SPSB3, SPTAN1, SPTBN1, SPTBN2, SRCAP, SRCIN1, SRF, SRGAP2, SRP14,
SRP9, SRSF1, SRSF2, SRSF3, SRSF5, SRSF7, SSBP3, SSNA1, SSTR1, SSTR4, ST13, ST6GALNAC6, ST8SIA3, STAG3, STAM2, STARD7, STAT2, STEAP2, STK25, STMN2, STMN3, STMN4, STOML2, STOX2, STRBP,
STRIP1, STRN, STUB1, STX16, STX1B, STX4, STXBP1, STXBP5, STXBP5L, SUB1, SULT4A1, SUPT4H1, SUPT6H, SURF4, SUSD4, SV2A, SV2B, SVOP, SYMPK, SYNC, SYNCRIP, SYNDIG1, SYNGR2, SYNGR3, SYS1,
SYT1, SYT4, SYT5, SYT7, TAC4, TACC1, TAF10, TAF9B, TAGLN3, TAOK2, TAS2R14, TAX1BP1, TBC1D13, TBC1D24, TBC1D7, TBCB, TBCEL, TBR1, TCAF1, TCEAL2, TCEAL4, TCEAL6, TCEAL7, TCEAL8, TCP11L1,
TCTA, TDP2, TEF, TENT4B, TERF2IP, TESK1, TESPA1, TEX35, TF, THRSP, THY1, THYN1, TIMM10B, TIMP2, TLE5, TM6SF1, TM7SF2, TMBIM1, TMBIM6, TMED4, TMEM106B, TMEM121B, TMEM127, TMEM130, TMEM132A,
TMEM14C, TMEM151A, TMEM178A, TMEM181, TMEM242, TMEM245, TMEM252, TMEM254, TMEM259, TMEM268, TMEM38A, TMEM59, TMEM64, TMEM9, TMEM98, TMOD1, TMOD2, TMPRSS4, TMSB10, TMSB4X, TMT1A, TMX1, TNFAIP1, TNFSF4, TNR,
TNRC6C, TOM1L2, TOMM20, TOMM40, TOMM7, TOR1A, TOX4, TP53BP1, TP53INP2, TPGS2, TPI1, TPM2, TPRG1L, TPT1, TRAPPC1, TRAPPC10, TRAPPC6B, TRIM2, TRIM23, TRIM37, TRIM41, TRIM44, TRIO, TRIR, TRMT112,
TRRAP, TSC22D1, TSC22D2, TSHZ2, TSPAN13, TSPAN3, TSPAN31, TSPAN7, TSPYL1, TSR2, TSR3, TTBK2, TTC3, TTC9B, TTC9C, TTL, TTLL1, TTYH2, TTYH3, TUBA1A, TUBA4A, TUBB4A, TUBG2, TUBGCP4, TUSC1,
TUT1, TXLNG, TXNDC15, TXNL1, U2SURP, UBA1, UBA3, UBA52, UBALD1, UBALD2, UBAP2, UBB, UBC, UBE2E1, UBE2J1, UBE2K, UBE2R2, UBL3, UBL5, UBN2, UBP1, UBQLN4, UBR4, UBTF, UBXN7,
UCHL1, UCHL5, UFC1, UGP2, ULBP2, ULK1, UNC5A, UNC5C, UNC79, UPF1, UQCR10, UQCRC1, UQCRFS1, UQCRH, UQCRQ, URI1, USF2, USF3, USP11, USP19, USP32, USP46, USP54, USP6, UTP14A,
UTP3, VAMP2, VAPA, VCF1, VDAC3, VEZF1, VIM, VKORC1L1, VPS13C, VPS13D, VPS35, VPS52, VPS53, VSNL1, VSTM2A, VTA1, VXN, WASF1, WASF3, WBP1, WBP2, WDFY3, WDR47, WDR82, WNT3A,
WNT5B, WSB2, XAGE3, XPNPEP3, YAE1, YBX1, YIF1B, YKT6, YPEL5, YWHAB, YWHAE, YWHAG, YWHAH, YWHAQ, YWHAZ, ZBTB14, ZBTB18, ZBTB37, ZBTB47, ZC3H13, ZC3H14, ZCRB1, ZDHHC16, ZEB2, ZER1,
ZFAND2A, ZFAND2B, ZFAND5, ZFP91, ZFYVE21, ZIC3, ZKSCAN1, ZKSCAN7, ZMYM4, ZMYM5, ZMYND11, ZNF106, ZNF195, ZNF26, ZNF28, ZNF358, ZNF365, ZNF394, ZNF417, ZNF460, ZNF512, ZNF580, ZNF622, ZNF638, ZNF770,
ZNF771, ZNF773, ZNF786, ZNF800, ZNF90, ZNF91, ZNG1B, ZNRD2, ZPR1, ZRSR2, ZYG11B
